microRNA set: negative regulation of I-kappaB phosphorylation (GO:1903720)
Species: Mus musculus
Database: miEAA, GO Annotations indirect mature

microRNAs (5):
mmu-miR-139-5p, mmu-miR-181a-5p, mmu-miR-5135, mmu-miR-1912-3p, mmu-miR-1934-5p
